# MP_INCREASED_PANNUS_FORMATION

Organism: Mus musculus
Source: MSigDB 2026.2.Mm, Mammalian Phenotype Ontology

increase in the formation of a structure composed of neovascular tissue, proliferating cells, inflammatory cells, and cellulose that has tumor-like features

Members (8):
Lgr4, Zfp36, Tnf, Il1r2, Sod3, Pax6, Fas, Tnfsf10

Exact source: MP:0014703
